# Suprabasal cell, Skin, Squamous cell carcinoma

Organism: Mus musculus
Source: CellMarker 2.0
Tissue: Skin
Condition: Squamous cell carcinoma

Marker genes (1):
- Keratin10: experiment (PMID 33619381)

Papers: A unique subset of glycolytic tumour-propagating cell drives squamous cell carcinoma. Nature metabolism 2021 (PMID 33619381)
